Gene set: sphingolipid biosynthetic process (GO:0030148)
Species: Danio rerio
Database: FishEnrichr library GO Biological Process 2018
Set type: genes annotated to a Gene Ontology biological process

Genes (36):
elovl8b, cers6, cers3b, elovl6l, degs2, sgms1a, elovl4b, cers2b, cers2a, samd8a, elovl1a, si:ch73-41h24, kdsr, degs1, smpd1, smpd2a, elovl8a, elovl6, cers5, elovl2, sgms2a, cers1, st3gal5, hacd2, cers3a,
elovl1b, hacd3, cers4a, hacd1, elovl7b, elovl4a, elovl7a, sgms2b, cers4b, elovl5, sgms1b
